Gene list: Increased Cranium Width MP:0000441
Species: Mus musculus
Database: Enrichr library MGI Mammalian Phenotype Level 4 2024
Set type: genes associated with a phenotype
Resource: http://www.informatics.jax.org/

Genes (18):
- Amer1 (APC membrane recruitment 1)
- Ankrd11 (ankyrin repeat domain 11)
- Arsb (arylsulfatase B)
- B3glct (beta-3-glucosyltransferase)
- Bmp5 (bone morphogenetic protein 5)
- Crkl (Crk like proto-oncogene, adaptor protein)
- Fgfr2 (fibroblast growth factor receptor 2)
- Fgfr3 (fibroblast growth factor receptor 3)
- Idua (iduronidase, alpha-L)
- Kras (Kras proto-oncogene, GTPase)
- Lama2 (laminin, alpha 2)
- Lztr1 (leucine-zipper-like transcriptional regulator, 1)
- Plcb1 (phospholipase C, beta 1)
- Raf1 (Raf1 proto-oncogene, serine/threonine kinase)
- Ror2 (receptor tyrosine kinase-like orphan receptor 2)
- Rpl38 (ribosomal protein L38)
- Smoc2 (SPARC related modular calcium binding 2)
- Zic3 (zinc finger protein of the cerebellum 3)
